Organism: Mus musculus
Source: Alliance of Genome Resources curated wild-type expression (part 2 of 3)
Aspect: anatomical structure

Genes expressed here, continued:
- Glo1: (TS28, RNA in situ) PMID:16110338
- Glul (glutamate-ammonia ligase): (TS28, immunohistochemistry) PMID:23386608; (TS26, RNA in situ) PMID:15226823; 1 more
- Glyr1: (TS27, RNA in situ) PMID:15226823; (TS26, RNA in situ) PMID:15226823
- Gm14290: (TS26, RNA in situ) PMID:15226823; (TS28, RNA in situ) PMID:15226823
- Gm2a: (TS27, RNA in situ) PMID:15226823; (TS28, RNA in situ) PMID:15226823; 1 more
- Gm6710: (TS27, RNA in situ) PMID:15226823; (TS28, RNA in situ) PMID:15226823
- Gmeb1: (TS27, RNA in situ) PMID:15226823; (TS28, RNA in situ) PMID:15226823
- Gmfb: (TS26, RNA in situ) PMID:15226823; (TS28, RNA in situ) PMID:15226823; 1 more
- Gnai2: (TS26, RNA in situ) PMID:15226823; (TS28, RNA in situ) PMID:15226823; 1 more
- Gnat1: (TS28, RNA in situ) PMID:19805139; (TS28, RNA in situ) PMID:16110338; 2 more
- Gnat2: (TS28, RNA in situ) PMID:19805139; (TS28, RNA in situ) PMID:16110338
- Gnb1: (TS28, RNA in situ) PMID:16110338
- Gnb3: (TS28, RNA in situ) PMID:16110338
- Gng5: (TS28, RNA in situ) PMID:15226823; (TS27, RNA in situ) PMID:15226823
- Gngt1: (TS28, RNA in situ) PMID:15226823; (TS28, RNA in situ) PMID:16110338
- Gngt2: (TS28, RNA in situ) PMID:16110338
- Gorasp2: (TS26, RNA in situ) PMID:15226823; (TS27, RNA in situ) PMID:15226823; 1 more
- Got2 (glutamatic-oxaloacetic transaminase 2, mitochondrial): (TS27, RNA in situ) PMID:15226823; (TS28, RNA in situ) PMID:15226823
- Gphn: (TS28, RNA in situ) PMID:15226823; (TS27, RNA in situ) PMID:15226823; 1 more
- Gpr37: (TS27, RNA in situ) PMID:15226823; (TS26, RNA in situ) PMID:15226823; 1 more
- Gps1: (TS28, RNA in situ) PMID:15226823
- Gpsm2: (TS28, immunohistochemistry) PMID:19122831; (TS28, RNA in situ) PMID:19122831
- Gpx4: (TS28, RNA in situ) PMID:15226823; (TS26, RNA in situ) PMID:15226823; 1 more
- Gramd1b: (TS28, RNA in situ) PMID:15226823; (TS27, RNA in situ) PMID:15226823
- Gramd2a: (TS27, RNA in situ) PMID:15226823; (TS28, RNA in situ) PMID:15226823
- Gramd4: (TS26, RNA in situ) PMID:15226823; (TS27, RNA in situ) PMID:15226823; 1 more
- Grb10: (TS27, RNA in situ) PMID:15226823; (TS26, RNA in situ) PMID:15226823; 1 more
- Greb1: (TS28, RNA in situ) PMID:15226823; (TS26, RNA in situ) PMID:15226823; 1 more
- Grik3: (TS27, RNA in situ) PMID:9051806; (TS28, RNA in situ) PMID:9051806
- Grk1: (TS28, RNA in situ) PMID:16110338
- Grk5 (G protein-coupled receptor kinase 5): (TS28, knock-in reporter)
- Grm8: (TS27, RNA in situ) PMID:7722646; (TS24, RNA in situ) PMID:7722646; 1 more
- Grtp1: (TS28, RNA in situ) PMID:15226823
- Gsk3b: (TS28, knock-in reporter)
- Gsr: (TS26, RNA in situ) PMID:15226823; (TS28, RNA in situ) PMID:15226823; 1 more
- Gtf2ird1: (TS25, immunohistochemistry) PMID:12971990; (TS26, immunohistochemistry) PMID:12971990; 1 more
- Guca1a: (TS28, RNA in situ) PMID:16110338; (TS28, RNA in situ) PMID:15226823
- Guca1b: (TS28, RNA in situ) PMID:16110338; (TS28, RNA in situ) PMID:15226823
- Gucy2e: (TS28, RNA in situ) PMID:16110338
- Gucy2f: (TS28, RNA in situ) PMID:16110338
- H19: (TS27, RNA in situ) PMID:19449303
- H2ax: (TS26, RNA in situ) PMID:15226823; (TS27, RNA in situ) PMID:15226823
- H3f3a: (TS27, RNA in situ) PMID:15226823; (TS26, RNA in situ) PMID:15226823; 1 more
- H3f3b: (TS28, RNA in situ) PMID:15226823; (TS27, RNA in situ) PMID:15226823
- Hadh: (TS27, RNA in situ) PMID:15226823; (TS26, RNA in situ) PMID:15226823; 1 more
- Hapstr1: (TS28, RNA in situ) PMID:15226823
- Hbp1: (TS27, RNA in situ) PMID:15226823; (TS26, RNA in situ) PMID:15226823; 1 more
- Hdac2: (TS28, RNA in situ) PMID:15226823; (TS26, RNA in situ) PMID:15226823; 2 more
- Hdac3: (TS28, immunohistochemistry) PMID:30179675
- Hdgf: (TS28, immunohistochemistry) PMID:18570251
- Hdgfl2: (TS26, RNA in situ) PMID:15226823; (TS28, RNA in situ) PMID:15226823; 1 more
- Hells: (TS26, RNA in situ) PMID:15226823; (TS27, RNA in situ) PMID:15226823; 1 more
- Helz: (TS28, RNA in situ) PMID:16110338
- Hes1: (TS27, RNA in situ) PMID:24148613
- Hes5 (hes family bHLH transcription factor 5): (TS27, RNA in situ) PMID:15226823; (TS27, RNA in situ) PMID:24148613; 2 more
- Hes6 (hairy and enhancer of split 6): (TS28, RNA in situ) PMID:15226823; (TS27, RNA in situ) PMID:15226823
- Hey1: (TS27, RNA in situ) PMID:24148613
- Hgs: (TS27, RNA in situ) PMID:15226823; (TS28, RNA in situ) PMID:15226823; 1 more
- Hif1a: (TS26, RNA in situ) PMID:15226823; (TS28, RNA in situ) PMID:15226823; 1 more
- Higd2a: (TS28, RNA in situ) PMID:15226823; (TS26, RNA in situ) PMID:15226823; 1 more
- Hip1r: (TS25, RNA in situ) PMID:24712472
- Hipk2: (TS24, RNA in situ) PMID:11798164
- Hjurp: (TS28, RNA in situ) PMID:15226823; (TS26, RNA in situ) PMID:15226823; 1 more
- Hk2: (TS28, RNA in situ) PMID:16110338
- Hkdc1: (TS27, RNA in situ) PMID:15226823; (TS28, RNA in situ) PMID:15226823
- Hmga1: (TS26, RNA in situ) PMID:15226823; (TS28, immunohistochemistry) PMID:31609468; 8 more
- Hmgb1: (TS26, RNA in situ) PMID:15226823; (TS27, RNA in situ) PMID:15226823
- Hmgb2: (TS26, RNA in situ) PMID:15226823; (TS28, RNA in situ) PMID:15226823; 1 more
- Hmgb3: (TS27, RNA in situ) PMID:15226823; (TS26, RNA in situ) PMID:15226823; 1 more
- Hmgn2 (high mobility group nucleosomal binding domain 2): (TS28, RNA in situ) PMID:15226823; (TS26, RNA in situ) PMID:15226823; 2 more
- Hmgn3: (TS28, immunohistochemistry) PMID:18502697
- Hnrnpul2 (heterogeneous nuclear ribonucleoprotein U-like 2): (TS27, RNA in situ) PMID:15226823; (TS26, RNA in situ) PMID:15226823; 1 more
- Hpcal1: (TS27, RNA in situ) PMID:15226823; (TS28, RNA in situ) PMID:15226823; 1 more
- Hpn: (TS28, immunohistochemistry) PMID:8346233
- Hsdl1: (TS28, RNA in situ) PMID:15226823; (TS27, RNA in situ) PMID:15226823
- Hsp90aa1: (TS28, RNA in situ) PMID:15226823; (TS27, RNA in situ) PMID:15226823
- Hsp90ab1 (heat shock protein 90 alpha (cytosolic), class B member 1): (TS27, RNA in situ) PMID:15226823; (TS28, RNA in situ) PMID:15226823; 1 more
- Hspb6: (TS27, RNA in situ) PMID:15226823; (TS26, RNA in situ) PMID:15226823; 1 more
- Icmt: (TS27, RNA in situ) PMID:15226823; (TS28, RNA in situ) PMID:15226823
- Id1: (TS27, RNA in situ) PMID:15226823; (TS28, RNA in situ) PMID:15226823
- Id2: (TS27, RNA in situ) PMID:15226823; (TS28, RNA in situ) PMID:15226823
- Id3: (TS27, RNA in situ) PMID:15226823; (TS28, RNA in situ) PMID:15226823
- Iftap: (TS27, RNA in situ) PMID:15226823; (TS28, RNA in situ) PMID:15226823; 1 more
- Igf2bp3: (TS26, RNA in situ) PMID:15226823; (TS28, RNA in situ) PMID:15226823; 1 more
- Igsf21: (TS27, RNA in situ) PMID:15226823; (TS26, RNA in situ) PMID:15226823; 1 more
- Igsf8: (TS26, RNA in situ) PMID:15226823; (TS28, RNA in situ) PMID:15226823; 1 more
- Ihh (Indian hedgehog): (TS28, RNA in situ) PMID:9053312
- Il15ra: (TS28, RNA in situ) PMID:15226823; (TS27, RNA in situ) PMID:15226823
- Ilf3: (TS27, RNA in situ) PMID:15226823; (TS28, RNA in situ) PMID:15226823
- Ilk: (TS27, RNA in situ) PMID:15226823; (TS26, RNA in situ) PMID:15226823; 1 more
- Ilkap (integrin-linked kinase-associated serine/threonine phosphatase 2C): (TS28, RNA in situ) PMID:15226823
- Impdh1: (TS28, RNA in situ) PMID:15226823
- Impg2: (TS26, RNA in situ) PMID:15226823; (TS28, RNA in situ) PMID:15226823; 1 more
- Inhbb: (TS27, RNA in situ) PMID:15226823; (TS28, RNA in situ) PMID:15226823
- Insl5: (TS27, RNA in situ) PMID:15226823; (TS28, RNA in situ) PMID:15226823
- Insm1: (TS28, immunohistochemistry) PMID:36260151
- Ints7: (TS28, RNA in situ) PMID:15226823; (TS27, RNA in situ) PMID:15226823
- Ip6k2: (TS27, RNA in situ) PMID:15226823; (TS28, RNA in situ) PMID:15226823
- Ipmk: (TS28, RNA in situ) PMID:15226823; (TS27, RNA in situ) PMID:15226823; 1 more
- Ipo4: (TS28, RNA in situ) PMID:16110338
- Ipo9: (TS28, RNA in situ) PMID:15226823; (TS26, RNA in situ) PMID:15226823
- Irf3: (TS28, RNA in situ) PMID:15226823
- Irf9: (TS26, RNA in situ) PMID:15226823; (TS27, RNA in situ) PMID:15226823; 1 more
- Irx6: (TS28, knock-in reporter) PMID:23172916; (TS27, knock-in reporter) PMID:23172916
- Isl1: (TS24, immunohistochemistry) PMID:31609468
- Ism1: (TS27, immunohistochemistry) PMID:24675886; (TS28, immunohistochemistry) PMID:24675886
- Itm2a: (TS27, RNA in situ) PMID:19449303
- Jam2: (TS28, RNA in situ) PMID:30995485
- Jpt2: (TS28, RNA in situ) PMID:15226823; (TS27, RNA in situ) PMID:15226823; 1 more
- Kansl2: (TS27, RNA in situ) PMID:15226823; (TS26, RNA in situ) PMID:15226823; 1 more
- Kars1: (TS27, RNA in situ) PMID:31609468; (TS28, knock-in reporter) PMID:31609468; 2 more
- Katnip: (TS28, RNA in situ) PMID:15226823; (TS27, RNA in situ) PMID:15226823
- Kbtbd11 (kelch repeat and BTB (POZ) domain containing 11): (TS28, RNA in situ) PMID:15226823; (TS26, RNA in situ) PMID:15226823; 1 more
- Kcne2: (TS28, RNA in situ) PMID:15226823; (TS27, RNA in situ) PMID:15226823
- Kcnh5: (TS28, knock-in reporter)
- Kcnj14: (TS28, RNA in situ) PMID:15226823; (TS27, RNA in situ) PMID:15226823
- Kcnk1: (TS27, RNA in situ) PMID:15226823; (TS28, RNA in situ) PMID:15226823
- Kcnq3: (TS28, RNA in situ) PMID:15226823
- Kcnv2: (TS28, RNA in situ) PMID:15226823; (TS27, RNA in situ) PMID:15226823
- Kdelr1: (TS28, RNA in situ) PMID:15226823
- Kdm3b: (TS26, RNA in situ) PMID:15226823; (TS27, RNA in situ) PMID:15226823; 1 more
- Kif15: (TS28, RNA in situ) PMID:15226823
- Kif5c: (TS27, RNA in situ) PMID:15226823; (TS28, RNA in situ) PMID:15226823; 1 more
- Kit: (TS27, RNA in situ) PMID:15226823; (TS26, RNA in situ) PMID:15226823; 1 more
- Klf13: (TS27, RNA in situ) PMID:15226823; (TS28, RNA in situ) PMID:15226823; 1 more
- Klhl18 (kelch-like 18): (TS28, RNA in situ) PMID:15226823; (TS27, RNA in situ) PMID:15226823
- Kmt2a: (TS28, RNA in situ) PMID:15226823; (TS27, RNA in situ) PMID:15226823; 1 more
- Kmt2b: (TS28, RNA in situ) PMID:15226823; (TS27, RNA in situ) PMID:15226823
- Kpnb1: (TS28, RNA in situ) PMID:15226823; (TS27, RNA in situ) PMID:15226823; 1 more
- Krit1: (TS28, RNA in situ) PMID:16455310
- Krtcap2 (keratinocyte associated protein 2): (TS28, RNA in situ) PMID:15226823
- Lamtor3: (TS26, RNA in situ) PMID:15226823; (TS27, RNA in situ) PMID:15226823; 1 more
- Lamtor4: (TS28, RNA in situ) PMID:15226823
- Laptm4b: (TS27, RNA in situ) PMID:15226823; (TS28, RNA in situ) PMID:15226823
- Large1: (TS28, RNA in situ) PMID:15226823; (TS27, RNA in situ) PMID:15226823
- Lats2: (TS28, knock-in reporter)
- Ldb1: (TS27, RNA in situ) PMID:15226823; (TS28, RNA in situ) PMID:15226823; 2 more
- Ldb2 (LIM domain binding 2): (TS28, RNA in situ) PMID:15226823; (TS27, RNA in situ) PMID:15226823; 1 more
- Leng8 (leukocyte receptor cluster (LRC) member 8): (TS26, RNA in situ) PMID:15226823; (TS28, RNA in situ) PMID:15226823; 1 more
- Leprot: (TS28, RNA in situ) PMID:15226823; (TS27, RNA in situ) PMID:15226823; 1 more
- Lgalsl: (TS28, RNA in situ) PMID:15226823; (TS27, RNA in situ) PMID:15226823; 1 more
- Lgi3: (TS26, RNA in situ) PMID:15226823; (TS28, RNA in situ) PMID:15226823; 1 more
- Lhx2: (TS26, RNA in situ) PMID:15226823; (TS27, RNA in situ) PMID:15226823; 1 more
- Lhx4: (TS26, RNA in situ) PMID:15226823; (TS28, RNA in situ) PMID:16110338; 2 more
- Limk2: (TS28, RNA in situ) PMID:15226823; (TS28, immunohistochemistry) PMID:16399995
- Litaf: (TS28, RNA in situ) PMID:15226823; (TS27, RNA in situ) PMID:15226823
- Lmbr1l: (TS28, knock-in reporter)
- Lmnb1 (lamin B1): (TS27, RNA in situ) PMID:15226823; (TS26, RNA in situ) PMID:15226823; 1 more
- Lmnb2 (lamin B2): (TS28, immunohistochemistry) PMID:23932931
- Lpcat1: (TS28, RT-PCR) PMID:20713727; (TS27, RNA in situ) PMID:15226823; 1 more
- Lpin2: (TS26, RNA in situ) PMID:15226823; (TS27, RNA in situ) PMID:15226823; 1 more
- Lrig2: (TS27, RNA in situ) PMID:15226823; (TS28, RNA in situ) PMID:15226823
- Lrit2: (TS27, RNA in situ) PMID:15226823; (TS28, RNA in situ) PMID:15226823
- Lrp6: (TS27, RNA in situ) PMID:15226823; (TS26, RNA in situ) PMID:15226823; 1 more
- Lrp8: (TS27, RNA in situ) PMID:15226823; (TS26, RNA in situ) PMID:15226823; 1 more
- Lrrc41: (TS27, RNA in situ) PMID:15226823; (TS28, RNA in situ) PMID:15226823; 1 more
- Lrrc49: (TS27, RNA in situ) PMID:15226823; (TS28, RNA in situ) PMID:15226823
- Lrrc59: (TS27, RNA in situ) PMID:15226823; (TS28, RNA in situ) PMID:15226823; 1 more
- Lztfl1: (TS28, RNA in situ) PMID:15226823; (TS27, RNA in situ) PMID:15226823; 1 more
- Mab21l1: (TS26, RNA in situ) PMID:15226823; (TS27, RNA in situ) PMID:15226823; 1 more
- Maf1: (TS27, RNA in situ) PMID:15226823; (TS26, RNA in situ) PMID:15226823; 1 more
- Mak (male germ cell-associated kinase): (TS28, RNA in situ) PMID:15226823; (TS27, RNA in situ) PMID:15226823; 2 more
- Man2a2: (TS28, RNA in situ) PMID:15226823; (TS27, RNA in situ) PMID:15226823
- Mapk1: (TS26, RNA in situ) PMID:15226823; (TS27, RNA in situ) PMID:15226823; 1 more
- Mapkapk2: (TS28, knock-in reporter)
- Marcksl1: (TS27, RNA in situ) PMID:15226823; (TS26, RNA in situ) PMID:15226823
- Mark3: (TS27, RNA in situ) PMID:15226823; (TS28, RNA in situ) PMID:15226823
- Mast1 (microtubule associated serine/threonine kinase 1): (TS28, RNA in situ) PMID:15226823; (TS27, RNA in situ) PMID:15226823
- Mast2: (TS28, RNA in situ) PMID:15226823; (TS26, RNA in situ) PMID:15226823; 1 more
- Mat2a: (TS27, RNA in situ) PMID:15226823
- Mau2: (TS28, RNA in situ) PMID:15226823
- Maz: (TS26, RNA in situ) PMID:15226823; (TS27, RNA in situ) PMID:15226823
- Mbnl1: (TS27, RNA in situ) PMID:15226823; (TS26, RNA in situ) PMID:15226823; 1 more
- Mbnl2: (TS27, RNA in situ) PMID:15226823; (TS28, RNA in situ) PMID:15226823
- Mbtd1: (TS28, RNA in situ) PMID:15226823; (TS26, RNA in situ) PMID:15226823; 1 more
- Mcf2l: (TS27, RNA in situ) PMID:15226823; (TS28, RNA in situ) PMID:15226823
- Mcm9: (TS28, RNA in situ) PMID:15226823; (TS27, RNA in situ) PMID:15226823; 1 more
- Mdk: (TS24, RNA in situ) PMID:30825522
- Med24: (TS28, RNA in situ) PMID:15226823
- Med28: (TS28, RNA in situ) PMID:15226823; (TS26, RNA in situ) PMID:15226823; 1 more
- Mef2a: (TS28, RNA in situ) PMID:15226823; (TS27, RNA in situ) PMID:15226823; 1 more
- Meg3: (TS28, RNA in situ) PMID:15226823; (TS26, RNA in situ) PMID:15226823; 1 more
- Megf10: (TS28, knock-in reporter) PMID:22407321
- Megf9: (TS28, RNA in situ) PMID:16110338
- Mertk: (TS27, RNA in situ) PMID:15226823; (TS28, RNA in situ) PMID:15226823
- Mest: (TS26, RNA in situ) PMID:15226823; (TS27, RNA in situ) PMID:15226823; 1 more
- Metrn: (TS27, RNA in situ) PMID:15226823; (TS28, RNA in situ) PMID:15226823
- Mettl9: (TS26, RNA in situ) PMID:15226823; (TS27, RNA in situ) PMID:15226823; 1 more
- Mgarp: (TS27, RNA in situ) PMID:15226823; (TS26, RNA in situ) PMID:15226823; 1 more
- Mgat1: (TS28, RNA in situ) PMID:15226823; (TS27, RNA in situ) PMID:15226823
- Miat: (TS28, RNA in situ) PMID:15226823; (TS27, RNA in situ) PMID:15226823; 1 more
- Mid1: (TS24, RNA in situ) PMID:9467009
- Mipol1 (mirror-image polydactyly 1): (TS26, RNA in situ) PMID:15226823; (TS27, RNA in situ) PMID:15226823; 1 more
- Mir124-2hg: (TS28, RNA in situ) PMID:15226823; (TS27, RNA in situ) PMID:15226823; 1 more
- Mir183: (TS28, RNA in situ) PMID:31653921
- Mir204: (TS28, RT-PCR) PMID:19933188
- Mir210: (TS28, RT-PCR) PMID:19933188
- Mir211: (TS28, RT-PCR) PMID:19933188
- Mirc35hg: (TS28, knock-in reporter) PMID:23341629
- Mirlet7d: (TS27, RNA in situ) PMID:31653921
- Mki67: (TS27, immunohistochemistry) PMID:21576358
- Mkks: (TS27, knock-in reporter) PMID:16170314
- Mknk2: (TS28, RNA in situ) PMID:15226823; (TS27, RNA in situ) PMID:15226823
- Mlx: (TS28, RNA in situ) PMID:15226823; (TS27, RNA in situ) PMID:15226823
- Mmd: (TS27, RNA in situ) PMID:15226823; (TS28, RNA in situ) PMID:15226823
- Mmp15: (TS27, RNA in situ) PMID:31609468; (TS28, RNA in situ) PMID:31609468; 1 more
- Mms19: (TS26, RNA in situ) PMID:15226823; (TS27, RNA in situ) PMID:15226823; 1 more
- Mnt: (TS26, RNA in situ) PMID:15226823; (TS28, RNA in situ) PMID:15226823; 1 more
- Mocs3: (TS28, RNA in situ) PMID:15226823
- Mogs: (TS28, RNA in situ) PMID:31609468; (TS27, RNA in situ) PMID:31609468; 2 more
- Mpdu1: (TS28, RNA in situ) PMID:15226823; (TS27, RNA in situ) PMID:15226823; 1 more
- Mpeg1: (TS28, RNA in situ) PMID:15226823
- Mpp2: (TS28, RNA in situ) PMID:15226823; (TS27, RNA in situ) PMID:15226823
- Mpp4 (membrane protein, palmitoylated 4 (MAGUK p55 subfamily member 4)): (TS28, RNA in situ) PMID:15226823; (TS27, RNA in situ) PMID:15226823; 1 more
- mt-Co3: (TS27, RNA in situ) PMID:15226823
- Mta2: (TS28, RNA in situ) PMID:15226823; (TS27, RNA in situ) PMID:15226823; 1 more
- Mtcl3: (TS27, RNA in situ) PMID:15226823; (TS28, RNA in situ) PMID:15226823
- Mthfd2l: (TS27, RNA in situ) PMID:15226823; (TS28, RNA in situ) PMID:15226823; 1 more
- Mtln: (TS27, RNA in situ) PMID:15226823; (TS28, RNA in situ) PMID:15226823
- Mtmr2 (myotubularin related protein 2): (TS28, knock-in reporter)
- Mtmr4: (TS27, RNA in situ) PMID:15226823; (TS26, RNA in situ) PMID:15226823; 1 more
- Mtus1 (mitochondrial tumor suppressor 1): (TS27, RNA in situ) PMID:15226823; (TS26, RNA in situ) PMID:15226823; 1 more
- Mxd3: (TS27, RNA in situ) PMID:15226823; (TS26, RNA in situ) PMID:15226823
- Myb: (TS27, RNA in situ) PMID:15226823; (TS28, RNA in situ) PMID:15226823; 1 more
- Mycn (Mycn proto-oncogene, bHLH transcription factor): (TS28, RNA in situ) PMID:15226823; (TS27, RNA in situ) PMID:15226823; 2 more
- Mylk: (TS28, RNA in situ) PMID:16110338
- Myo1h: (TS27, RNA in situ) PMID:15226823; (TS26, RNA in situ) PMID:15226823; 1 more
- Mzt1 (mitotic spindle organizing protein 1): (TS28, RNA in situ) PMID:15226823
- Naa20: (TS27, RNA in situ) PMID:15226823; (TS28, RNA in situ) PMID:15226823
- Nalf1: (TS27, RNA in situ) PMID:15226823; (TS28, RNA in situ) PMID:15226823; 1 more
- Napb (N-ethylmaleimide sensitive fusion protein attachment protein beta): (TS26, RNA in situ) PMID:15226823; (TS27, RNA in situ) PMID:15226823; 1 more
- Nat8l: (TS28, RNA in situ) PMID:15226823
- Nav3 (neuron navigator 3): (TS27, RNA in situ) PMID:15226823; (TS26, RNA in situ) PMID:15226823
- Ncapd2: (TS26, RNA in situ) PMID:15226823; (TS27, RNA in situ) PMID:15226823; 1 more
- Ncln: (TS28, RNA in situ) PMID:15226823; (TS27, RNA in situ) PMID:15226823; 1 more
- Ncoa1: (TS27, RNA in situ) PMID:15226823; (TS28, RNA in situ) PMID:15226823
- Ncor1: (TS28, RNA in situ) PMID:15226823
- Ndrg1: (TS28, RNA in situ) PMID:15226823; (TS27, RNA in situ) PMID:15226823
- Ndrg4: (TS28, RNA in situ) PMID:15226823
- Ndufs7 (NADH:ubiquinone oxidoreductase core subunit S7): (TS28, RNA in situ) PMID:31609468; (TS27, RNA in situ) PMID:31609468; 1 more
- Nedd4: (TS27, RNA in situ) PMID:15226823; (TS28, RNA in situ) PMID:15226823; 1 more
- Neil3: (TS27, RNA in situ) PMID:15226823; (TS26, RNA in situ) PMID:15226823; 1 more
- Neo1 (neogenin): (TS28, RNA in situ) PMID:17942375
- Nes: (TS26, RNA in situ) PMID:15226823; (TS27, RNA in situ) PMID:15226823; 1 more
- Neurod1: (TS28, RNA in situ) PMID:15226823; (TS28, RNA in situ) PMID:28288836; 5 more
- Neurod4: (TS27, RNA in situ) PMID:24148613
- Neurog1: (TS27, RNA in situ) PMID:28288836
- Neurog2: (TS27, RNA in situ) PMID:24148613
- Nfatc1: (TS28, RNA in situ) PMID:15226823; (TS27, RNA in situ) PMID:15226823
- Nfic: (TS27, RNA in situ) PMID:15226823; (TS26, RNA in situ) PMID:15226823; 1 more
- Ngfr (nerve growth factor receptor (TNFR superfamily, member 16)): (TS27, RNA in situ) PMID:15226823; (TS28, RNA in situ) PMID:15226823
- Nhlh1: (TS24, knock-in reporter) PMID:17004922; (TS26, knock-in reporter) PMID:17004922
- Nhlh2 (nescient helix loop helix 2): (TS26, knock-in reporter) PMID:17004922; (TS26, RNA in situ) PMID:15226823; 1 more
- Nim1k: (TS27, RNA in situ) PMID:15226823; (TS28, RNA in situ) PMID:15226823
- Ninj1: (TS27, RNA in situ) PMID:19449303
- Nkain1: (TS27, RNA in situ) PMID:15226823; (TS26, RNA in situ) PMID:15226823; 1 more
- Nkd1: (TS26, RNA in situ) PMID:15226823; (TS28, RNA in situ) PMID:15226823; 1 more
- Nlk (nemo like kinase): (TS26, RNA in situ) PMID:15226823; (TS28, RNA in situ) PMID:15226823; 1 more
- Nnat: (TS28, immunohistochemistry) PMID:28038958; (TS27, RNA in situ) PMID:15226823; 1 more
- Noc2l: (TS27, RNA in situ) PMID:15226823; (TS28, RNA in situ) PMID:15226823
- Nol7: (TS27, RNA in situ) PMID:15226823; (TS28, RNA in situ) PMID:15226823; 1 more
- Nop56: (TS28, RNA in situ) PMID:15226823; (TS26, RNA in situ) PMID:15226823; 1 more
- Notch1: (TS28, RNA in situ) PMID:15226823; (TS28, RNA in situ) PMID:24148613; 3 more
- Npas2: (TS27, RNA in situ) PMID:15226823; (TS28, RNA in situ) PMID:15226823
- Npdc1: (TS28, RNA in situ) PMID:15226823
- Npy: (TS28, RNA in situ) PMID:15226823
- Nr1d1: (TS28, immunohistochemistry) PMID:21408158
- Nr2c2 (nuclear receptor subfamily 2, group C, member 2): (TS24, RNA in situ) PMID:9006963
- Nr2e3: (TS28, RNA in situ) PMID:19805139; (TS28, RNA in situ) PMID:16110338; 6 more
- Nr2f1: (TS27, RNA in situ) PMID:19449303
- Nr2f6: (TS27, RNA in situ) PMID:15226823; (TS28, RNA in situ) PMID:15226823
- Nr6a1: (TS27, RNA in situ) PMID:15226823; (TS28, RNA in situ) PMID:15226823; 1 more
- Nrarp: (TS26, RNA in situ) PMID:15226823; (TS28, RNA in situ) PMID:15226823; 1 more
- Nrep (neuronal regeneration related protein): (TS27, RNA in situ) PMID:15226823; (TS28, RNA in situ) PMID:15226823
- Nrf1: (TS28, knock-in reporter) PMID:30333037
- Nrl: (TS27, RNA in situ) PMID:15226823; (TS27, RNA in situ) PMID:28288836; 4 more
- Nrn1l: (TS27, RNA in situ) PMID:15226823; (TS28, RNA in situ) PMID:15226823
- Nrxn2: (TS26, RNA in situ) PMID:15226823; (TS28, RNA in situ) PMID:15226823; 1 more
- Nsd1: (TS27, RNA in situ) PMID:15226823; (TS28, RNA in situ) PMID:15226823
- Nub1: (TS26, RNA in situ) PMID:15226823; (TS27, RNA in situ) PMID:15226823; 1 more
- Nucks1: (TS27, RNA in situ) PMID:15226823; (TS28, RNA in situ) PMID:15226823
- Nudt18: (TS27, RNA in situ) PMID:15226823; (TS28, RNA in situ) PMID:15226823; 1 more
- Nup98: (TS28, RNA in situ) PMID:15226823; (TS26, RNA in situ) PMID:15226823; 1 more
- Nutf2: (TS27, RNA in situ) PMID:15226823; (TS26, RNA in situ) PMID:15226823; 1 more
- Nxnl1: (TS26, RNA in situ) PMID:15226823; (TS28, RNA in situ) PMID:15226823; 1 more
- Oc90: (TS26, RNA in situ) PMID:15226823; (TS27, RNA in situ) PMID:15226823; 1 more
- Oga: (TS28, RNA in situ) PMID:15226823; (TS27, RNA in situ) PMID:15226823; 1 more
- Olig2: (TS27, RNA in situ) PMID:24148613
- Opn1mw: (TS28, immunohistochemistry) PMID:23932931; (TS28, immunohistochemistry) PMID:36631163; 5 more
- Opn1sw: (TS28, immunohistochemistry) PMID:36631163; (TS27, RNA in situ) PMID:28288836; 3 more
- Oprd1 (opioid receptor, delta 1): (TS27, RNA in situ) PMID:15226823; (TS28, RNA in situ) PMID:15226823; 1 more
- Optn: (TS28, immunohistochemistry) PMID:15607428
- Osbp: (TS27, RNA in situ) PMID:15226823; (TS26, RNA in situ) PMID:15226823; 1 more
- Ostc: (TS27, RNA in situ) PMID:15226823; (TS28, RNA in situ) PMID:15226823
- Otop3: (TS28, RNA in situ) PMID:16110338
- Otx2: (TS26, RNA in situ) PMID:15226823; (TS28, RNA in situ) PMID:15226823; 5 more
- Pak3: (TS28, RNA in situ) PMID:15226823; (TS27, RNA in situ) PMID:15226823; 1 more
- Pakap: (TS27, RNA in situ) PMID:15226823; (TS28, RNA in situ) PMID:15226823
- Palm: (TS28, immunohistochemistry) PMID:15969763
- Pank3 (pantothenate kinase 3): (TS26, RNA in situ) PMID:15226823; (TS28, RNA in situ) PMID:15226823; 1 more
- Parp1 (poly (ADP-ribose) polymerase family, member 1): (TS28, immunohistochemistry) PMID:21705688
- Pax6: (TS27, RNA in situ) PMID:11804780; (TS25, RNA in situ) PMID:11804780; 2 more
- Pbk: (TS26, RNA in situ) PMID:15226823; (TS27, RNA in situ) PMID:15226823; 1 more
- Pbx2: (TS28, RNA in situ) PMID:15226823; (TS26, RNA in situ) PMID:15226823; 1 more
- Pbx3 (pre B cell leukemia homeobox 3): (TS27, RNA in situ) PMID:15226823; (TS28, RNA in situ) PMID:15226823
- Pcbp3: (TS28, RNA in situ) PMID:15226823
- Pcca: (TS28, RNA in situ) PMID:15226823; (TS27, RNA in situ) PMID:15226823
- Pcdhb22: (TS28, immunohistochemistry) PMID:18279309
- Pcdhgc4: (TS27, RNA in situ) PMID:15226823; (TS28, RNA in situ) PMID:15226823
- Pcid2: (TS28, RNA in situ) PMID:15226823
- Pcmtd2: (TS28, RNA in situ) PMID:15226823; (TS27, RNA in situ) PMID:15226823
- Pcna: (TS25, immunohistochemistry) PMID:12619134; (TS26, immunohistochemistry) PMID:12619134
- Pcnx3: (TS28, RNA in situ) PMID:15226823
- Pcsk1n: (TS27, RNA in situ) PMID:15226823; (TS26, RNA in situ) PMID:15226823; 1 more
- Pcsk4: (TS26, RNA in situ) PMID:15226823; (TS27, RNA in situ) PMID:15226823; 1 more
- Pdcd10: (TS28, RNA in situ) PMID:16455310
- Pde4dip (phosphodiesterase 4D interacting protein (myomegalin)): (TS26, RNA in situ) PMID:15226823; (TS28, RNA in situ) PMID:15226823; 1 more
- Pde6a: (TS28, RNA in situ) PMID:19805139; (TS28, RNA in situ) PMID:16110338
- Pde6b: (TS28, RNA in situ) PMID:16110338
- Pde6c: (TS28, RNA in situ) PMID:16110338
- Pde6g: (TS28, RNA in situ) PMID:15226823; (TS28, RNA in situ) PMID:16110338
- Pde6h: (TS28, RNA in situ) PMID:16110338
- Pdgfra: (TS27, RNA in situ) PMID:15226823; (TS28, RNA in situ) PMID:15226823; 1 more
- Pdk3 (pyruvate dehydrogenase kinase, isoenzyme 3): (TS27, RNA in situ) PMID:15226823; (TS28, RNA in situ) PMID:15226823; 1 more
- Pdxk: (TS28, RNA in situ) PMID:15226823
- Pdzd8: (TS26, RNA in situ) PMID:15226823; (TS28, RNA in situ) PMID:15226823; 1 more
- Perp: (TS27, RNA in situ) PMID:15226823; (TS28, RNA in situ) PMID:15226823
- Pex5l: (TS27, RNA in situ) PMID:15226823; (TS28, RNA in situ) PMID:15226823
- Pgam2: (TS28, RNA in situ) PMID:31786787
- Pgghg: (TS28, RNA in situ) PMID:15226823; (TS26, RNA in situ) PMID:15226823; 1 more
- Pgrmc2: (TS26, RNA in situ) PMID:15226823
- Phactr1: (TS26, RNA in situ) PMID:15226823; (TS28, RNA in situ) PMID:15226823; 1 more
- Phc1: (TS26, RNA in situ) PMID:15226823; (TS27, RNA in situ) PMID:15226823
- Phc2: (TS27, RNA in situ) PMID:15226823; (TS28, RNA in situ) PMID:15226823; 1 more
- Phf24: (TS28, RNA in situ) PMID:31609468; (TS24, RNA in situ) PMID:31609468
- Phlpp2: (TS28, RNA in situ) PMID:15226823; (TS27, RNA in situ) PMID:15226823
- Phrf1 (PHD and ring finger domains 1): (TS27, RNA in situ) PMID:15226823; (TS26, RNA in situ) PMID:15226823; 1 more
- Phtf1: (TS26, RNA in situ) PMID:15226823; (TS27, RNA in situ) PMID:15226823; 1 more
- Phyhipl: (TS28, RNA in situ) PMID:15226823
- Pias1: (TS28, RNA in situ) PMID:15226823; (TS27, RNA in situ) PMID:15226823
- Pias3: (TS27, RNA in situ) PMID:15226823; (TS26, RNA in situ) PMID:15226823; 1 more
- Pik3c2g: (TS27, RNA in situ) PMID:15226823; (TS28, RNA in situ) PMID:15226823
- Pik3r1: (TS27, RNA in situ) PMID:15226823; (TS28, RNA in situ) PMID:15226823
- Pik3r4: (TS26, RNA in situ) PMID:15226823; (TS27, RNA in situ) PMID:15226823; 1 more
- Pik3r5: (TS26, RNA in situ) PMID:15226823; (TS27, RNA in situ) PMID:15226823; 1 more
- Pip4k2c: (TS28, RNA in situ) PMID:15226823
- Pisd: (TS28, RNA in situ) PMID:15226823
- Pitpnm2: (TS28, RNA in situ) PMID:15226823
- Pitpnm3: (TS28, RNA in situ) PMID:15226823; (TS27, RNA in situ) PMID:15226823
- Pkd1: (TS26, RNA in situ) PMID:15226823; (TS27, RNA in situ) PMID:15226823; 1 more
- Pkmyt1: (TS28, RNA in situ) PMID:15226823
- Pla2g4b: (TS28, RNA in situ) PMID:15226823
- Plag1: (TS27, RNA in situ) PMID:16193498
- Plagl1: (TS27, RNA in situ) PMID:16193498
- Plagl2: (TS27, RNA in situ) PMID:16193498
- Plat: (TS28, immunohistochemistry) PMID:15978259
- Plcd3: (TS28, RNA in situ) PMID:15226823; (TS27, RNA in situ) PMID:15226823; 1 more
- Plch1: (TS28, RNA in situ) PMID:15226823; (TS26, RNA in situ) PMID:15226823; 1 more
- Plec: (TS26, RNA in situ) PMID:15226823; (TS28, RNA in situ) PMID:15226823; 1 more
- Plk1: (TS26, RNA in situ) PMID:15226823; (TS28, RNA in situ) PMID:15226823; 1 more
- Plk5: (TS28, RNA in situ) PMID:15226823; (TS27, RNA in situ) PMID:15226823
- Plpp3: (TS27, RNA in situ) PMID:15226823; (TS28, RNA in situ) PMID:15226823; 1 more
- Plppr2: (TS27, RNA in situ) PMID:15226823; (TS26, RNA in situ) PMID:15226823; 1 more
- Pmf1 (polyamine-modulated factor 1): (TS26, RNA in situ) PMID:15226823; (TS28, RNA in situ) PMID:15226823; 1 more
- Pms2: (TS27, RNA in situ) PMID:15226823; (TS28, RNA in situ) PMID:15226823
- Pnisr: (TS27, RNA in situ) PMID:15226823; (TS26, RNA in situ) PMID:15226823; 1 more
- Pnn: (TS28, immunohistochemistry) PMID:16427813
- Pnpla7: (TS28, RNA in situ) PMID:15226823; (TS27, RNA in situ) PMID:15226823; 1 more
- Poldip3: (TS28, RNA in situ) PMID:15226823; (TS26, RNA in situ) PMID:15226823; 1 more
- Polr2a: (TS28, RNA in situ) PMID:15226823
- Polr2f: (TS26, RNA in situ) PMID:15226823
- Polr3k: (TS27, RNA in situ) PMID:15226823; (TS28, RNA in situ) PMID:15226823
- Pou4f2: (TS24, immunohistochemistry) PMID:26861874
- Ppfia3: (TS28, immunohistochemistry) PMID:21618221
- Ppfia4: (TS28, immunohistochemistry) PMID:21618221
- Ppil1: (TS27, RNA in situ) PMID:15226823; (TS28, RNA in situ) PMID:15226823; 1 more
- Ppip5k1: (TS28, RNA in situ) PMID:15226823
- Ppm1f: (TS28, knock-in reporter)
- Ppm1g: (TS28, knock-in reporter)
- Ppp1r10: (TS28, RNA in situ) PMID:15226823; (TS27, RNA in situ) PMID:15226823
- Ppp1r14b: (TS27, RNA in situ) PMID:15226823; (TS26, RNA in situ) PMID:15226823; 1 more
- Ppp2r5a: (TS28, RNA in situ) PMID:15226823; (TS26, RNA in situ) PMID:15226823; 1 more
- Ppp2r5c: (TS26, RNA in situ) PMID:15226823; (TS28, RNA in situ) PMID:15226823; 1 more
- Ppp4c: (TS27, RNA in situ) PMID:15226823; (TS28, RNA in situ) PMID:15226823; 1 more
- Ppp4r3a (protein phosphatase 4 regulatory subunit 3A): (TS28, RNA in situ) PMID:15226823
- Prdm1: (TS27, RNA in situ) PMID:28288836; (TS28, RNA in situ) PMID:28288836; 1 more
- Prdm8: (TS28, RNA in situ) PMID:15226823; (TS27, RNA in situ) PMID:15226823
- Prdx2: (TS28, RNA in situ) PMID:15226823
- Prickle1: (TS28, RNA in situ) PMID:23420014; (TS28, knock-in reporter) PMID:23420014
- Prkab1: (TS27, RNA in situ) PMID:15226823; (TS28, RNA in situ) PMID:15226823; 1 more
- Prkar2a: (TS26, RNA in situ) PMID:15226823; (TS28, RNA in situ) PMID:15226823; 1 more

Structure: retina outer nuclear layer
Identifier: EMAPA:19157
Synonyms: neural retina outer nuclear layer
Parent terms: part of retina nuclear layer
